RNA binding
Candida parapsilosis CDC317, Gene Ontology annotations

Binding to an RNA molecule or a portion thereof.

Identifier: GO:0003723
Parent terms: is a nucleic acid binding
Child terms with annotated genes: tRNA binding (9); RNA cap binding (3); double-stranded RNA binding (4); single-stranded RNA binding (10); mRNA binding (123); 7S RNA binding (2); snRNA binding (7); rRNA binding (11); snoRNA binding (5); ribonuclease P RNA binding (2); pre-mRNA binding (1); telomerase RNA binding (1); lncRNA binding (1)
Aspect: molecular function
Evidence codes: IEA electronic annotation

Genes annotated directly (1):
- CPAR2_107710 (uncharacterized protein): contributes to, IEA

Genes annotated directly: enables, IEA (127):
SLR1, RPL19A, CPAR2_803700, GBP2, CPAR2_200430, CPAR2_100830, CPAR2_206590, TIF35, RPS21, NIP7, CPAR2_109360, NOP4, CPAR2_600900, CPAR2_300150, NOT4, RPL10A, CPAR2_601440, CPAR2_107880, CPAR2_401870, NHP2, CPAR2_100850, CPAR2_603160, RPS9B, CPAR2_403810, PUS4,
NAM7, CPAR2_804350, SSD1, CPAR2_207820, CPAR2_108740, WHI3, TIF11, CPAR2_105100, CPAR2_808760, CPAR2_300650, PIN4, CPAR2_702190, PUF3, DCP2, CPAR2_212240, CPAR2_104680, CPAR2_406030, CPAR2_208710, FRS1, NOP13, NOP1, NPL3, CPAR2_806840, CPAR2_107120, CPAR2_212590,
CPAR2_702010, PRP8, CPAR2_808880, RPS15, TRM1, CPAR2_403690, RBT7, CPAR2_807320, PUS7, RPS3, CPAR2_704090, RPS5, RNH35, SKI2, CPAR2_105570, CPAR2_100930, SUI2, CPAR2_400010, RPS4A, CPAR2_108080, CPAR2_501740, AGO1, PBP2, CPAR2_303320, GCR3,
CPAR2_201220, CPAR2_101000, RPS42, CPAR2_202200, NIP1, NOP15, CPAR2_102330, CPAR2_303420, CPAR2_211450, PAP1, PRT1, NOP6, CPAR2_808150, MPT5, CPAR2_504140, CPAR2_209370, CPAR2_503495, CPAR2_100670, CPAR2_601900, EIF4E, CPAR2_807650, CPAR2_106780, SBP1, CPAR2_802750, PRO1,
NRP1, MSU1, CPAR2_209610, CPAR2_210970, PIF1, SGD1, CWC22, CPAR2_807140, CPAR2_202170, RPS20, CPAR2_208840, CPAR2_405390, CPAR2_703690, KRR1, CPAR2_405250, CPAR2_104090, CPAR2_205180, CPAR2_102680, CPAR2_407860, CPAR2_406300, CPAR2_700760, CPAR2_205680, CPAR2_503450, SLF1, CPAR2_502390,
RPS18, CPAR2_101030

Further genes annotated to more specific terms (159):
BUD21, CDC47, CDC54, CPAR2_100580, CPAR2_103500, CPAR2_106110, CPAR2_209890, CPAR2_210520, CPAR2_212840, CPAR2_300400, CPAR2_300810, CPAR2_301370, CPAR2_403330, CPAR2_501970, CPAR2_502040, CPAR2_601980, CPAR2_700210, CPAR2_702830, CPAR2_802020, CPAR2_802340, CPAR2_802420, CPAR2_805020, CSI2, DCR1, FRS2,
ILS1, IMP4, LSM6, MCM6, MRP17, MRPL3, MRPL6, MSF1, NCS2, NOP10, NOP5, POP4, PZF1, RPF1, RPL9B, SIK1, SLU7, SMX4, SNP3, tA(AGC)1, tA(AGC)2, tA(AGC)3, tA(UGC)1, tA(UGC)2, tA(UGC)3mt,
tC(GCA)1, tC(GCA)2mt, tD(GUC)1, tD(GUC)2, tD(GUC)3, tD(GUC)4, tD(GUC)5, tD(GUC)6mt, tE(CUC)1, tE(UUC)1, tE(UUC)2, tE(UUC)3, tE(UUC)4, tE(UUC)5mt, tF(GAA)1, tF(GAA)2, tF(GAA)3, tF(GAA)4mt, tG(GCC)1, tG(GCC)2, tG(GCC)3, tG(GCC)4, tG(UCC)1, tG(UCC)2, tG(UCC)3mt,
tH(GUG)1, tH(GUG)2, tH(GUG)3mt, tI(AAU)1, tI(AAU)2, tI(AAU)3, tI(AAU)4, tI(GAU)1mt, tI(UAU)1, tK(CUU)1, tK(CUU)2, tK(CUU)3, tK(UUU)1, tK(UUU)2, tK(UUU)3, tK(UUU)4mt, tL(AAG)1, tL(CAA)1, tL(CAA)2, tL(CAA)3, tL(UAA)1, tL(UAA)2, tL(UAA)3mt, tL(UAG)1mt, tM(CAU)1,
tM(CAU)2, tM(CAU)3, tM(CAU)4, tM(CAU)5mt, tM(CAU)6mt, tN(GUU)1, tN(GUU)2, tN(GUU)3, tN(GUU)4mt, tP(AGG)1, tP(UGG)1, tP(UGG)2, tP(UGG)3, tP(UGG)4mt, tQ(CUG)1, tQ(UUG)1, tQ(UUG)2, tQ(UUG)3, tQ(UUG)4mt, tR(ACG)1, tR(ACG)2, tR(ACG)3mt, tR(CCG)1, tR(CCU)1, tR(UCU)1,
tR(UCU)2, tR(UCU)3, tR(UCU)4mt, tS(AGA)1, tS(AGA)2, tS(CAG)1, tS(CGA)1, tS(GCU)1, tS(GCU)2mt, tS(UGA)1, tS(UGA)2, tS(UGA)3mt, tT(AGU)1, tT(AGU)2, tT(AGU)3, tT(AGU)4, tT(CGU)1, tT(UGU)1, tT(UGU)2, tT(UGU)3mt, tV(AAC)1, tV(AAC)2, tV(AAC)3, tV(AAC)4, tV(CAC)1,
tV(UAC)1, tV(UAC)2mt, tW(CCA)1, tW(CCA)2, tW(UCA)1mt, tY(GUA)1, tY(GUA)2, tY(GUA)3, tY(GUA)4mt
